UNK
Homo sapiens, miEAA, miRTarBase mature

microRNAs (94):
hsa-let-7a-5p, hsa-miR-106a-5p, hsa-miR-106b-5p, hsa-miR-1264, hsa-miR-1277-5p, hsa-miR-1291, hsa-miR-1296-3p, hsa-miR-149-3p, hsa-miR-17-3p, hsa-miR-17-5p, hsa-miR-185-3p, hsa-miR-186-5p, hsa-miR-1908-5p, hsa-miR-190a-3p, hsa-miR-20a-5p, hsa-miR-20b-5p, hsa-miR-302a-3p, hsa-miR-302b-3p, hsa-miR-302c-3p, hsa-miR-302d-3p, hsa-miR-302e, hsa-miR-3151-5p, hsa-miR-3169, hsa-miR-3180, hsa-miR-3180-3p,
hsa-miR-3184-3p, hsa-miR-3184-5p, hsa-miR-3196, hsa-miR-328-3p, hsa-miR-372-3p, hsa-miR-373-3p, hsa-miR-3934-5p, hsa-miR-3960, hsa-miR-423-5p, hsa-miR-4271, hsa-miR-4283, hsa-miR-4433a-3p, hsa-miR-4433b-3p, hsa-miR-4467, hsa-miR-4481, hsa-miR-4489, hsa-miR-4492, hsa-miR-4498, hsa-miR-4533, hsa-miR-4643, hsa-miR-4659a-3p, hsa-miR-4659b-3p, hsa-miR-466, hsa-miR-4725-3p, hsa-miR-4726-3p,
hsa-miR-4728-5p, hsa-miR-4740-5p, hsa-miR-4745-5p, hsa-miR-4747-5p, hsa-miR-4768-3p, hsa-miR-4778-3p, hsa-miR-4789-3p, hsa-miR-5001-5p, hsa-miR-5007-3p, hsa-miR-5011-5p, hsa-miR-5196-5p, hsa-miR-519d-3p, hsa-miR-520a-3p, hsa-miR-520b-3p, hsa-miR-520c-3p, hsa-miR-520d-3p, hsa-miR-520e-3p, hsa-miR-520f-3p, hsa-miR-526b-3p, hsa-miR-548az-5p, hsa-miR-548t-5p, hsa-miR-6074, hsa-miR-625-5p, hsa-miR-636, hsa-miR-663a,
hsa-miR-664a-3p, hsa-miR-6775-3p, hsa-miR-6777-5p, hsa-miR-6780b-5p, hsa-miR-6784-5p, hsa-miR-6785-5p, hsa-miR-6787-5p, hsa-miR-6795-5p, hsa-miR-6816-5p, hsa-miR-6825-5p, hsa-miR-6851-3p, hsa-miR-6857-3p, hsa-miR-6883-5p, hsa-miR-6887-5p, hsa-miR-6889-5p, hsa-miR-760, hsa-miR-762, hsa-miR-8072, hsa-miR-93-5p
